GO term: embryonic viscerocranium morphogenesis
Species: Danio rerio
Database: Gene Ontology annotations
Description: The process in which the anatomical structures of the viscerocranium are generated and organized during the embryonic phase. The viscerocranium is the part of the skull comprising the facial bones.
Identifier: GO:0048703
Synonyms: embryonic pharyngeal skeleton morphogenesis
Parent terms: is a embryonic morphogenesis; part of embryonic cranial skeleton morphogenesis
Aspect: biological process
Evidence codes: IBA biological aspect of ancestor; IEA electronic annotation; IGI genetic interaction; IMP mutant phenotype; ISS sequence or structural similarity

Genes annotated directly (73):
- sphk2 (sphingosine kinase 2): acts upstream of or within, IMP PMID:25907554
- wnt5b (wingless-type MMTV integration site family, member 5b): acts upstream of or within, IMP PMID:25934698
- ponzr1 (plac8 onzin related protein 1): acts upstream of or within, IMP PMID:22274699
- shha (sonic hedgehog signaling molecule a): acts upstream of or within, IGI with ZFIN:ZDB-MRPHLNO-041129-2, ZFIN:ZDB-MRPHLNO-050204-6 PMID:16481351; IMP PMID:16580747
- dlx1a (distal-less homeobox 1a): acts upstream of or within, IGI with ZFIN:ZDB-MRPHLNO-080429-1, ZFIN:ZDB-MRPHLNO-080429-2 PMID:20573696
- dlx2a (distal-less homeobox 2a): acts upstream of or within, IGI with ZFIN:ZDB-MRPHLNO-080429-1, ZFIN:ZDB-MRPHLNO-080429-2 PMID:20573696; IMP PMID:29128566 | involved in, IEA
- nipblb (NIPBL cohesin loading factor b): acts upstream of or within, IGI with ZFIN:ZDB-MRPHLNO-111201-1, ZFIN:ZDB-MRPHLNO-111201-3 PMID:25378554 | involved in, IBA; IEA
- nipbla (NIPBL cohesin loading factor a): acts upstream of or within, IGI with ZFIN:ZDB-MRPHLNO-111201-1, ZFIN:ZDB-MRPHLNO-111201-3 PMID:25378554 | involved in, IBA; IEA
- chd5 (chromodomain helicase DNA binding protein 5): acts upstream of or within, IMP PMID:26092436
- caspa (caspase a): acts upstream of or within, IMP PMID:12464617
- alcama (activated leukocyte cell adhesion molecule a): acts upstream of or within, IMP PMID:21073867
- itga8 (integrin subunit alpha 8): acts upstream of or within, IMP PMID:27265864
- fras1 (Fraser extracellular matrix complex subunit 1): acts upstream of or within, IMP PMID:22782724; IMP PMID:27265864
- crispld2 (cysteine rich secretory protein LCCL domain containing 2): acts upstream of or within, IMP PMID:26297922
- nog3 (noggin 3): acts upstream of or within, IMP PMID:23410941
- sec24d (SEC24 homolog D, COPII coat complex component): acts upstream of or within, IMP PMID:20442775
- med12 (mediator complex subunit 12): acts upstream of or within, IMP PMID:16344459; IMP PMID:16712834
- rad21a (RAD21 cohesin complex component a): acts upstream of or within, IMP PMID:25378554
- foxe1 (forkhead box E1): acts upstream of or within, IMP PMID:19488987
- nr1h3 (nuclear receptor subfamily 1, group H, member 3): acts upstream of or within, IMP
- dlx5a (distal-less homeobox 5a): acts upstream of or within, IGI with ZFIN:ZDB-GENO-100809-9, ZFIN:ZDB-MRPHLNO-041109-1, ZFIN:ZDB-MRPHLNO-050209-12, ZFIN:ZDB-MRPHLNO-060822-7 PMID:20573696; IGI with ZFIN:ZDB-MRPHLNO-041109-1, ZFIN:ZDB-MRPHLNO-060822-7 PMID:20573696 | involved in, IEA
- gfpt1 (glutamine--fructose-6-phosphate transaminase 1): acts upstream of or within, IMP PMID:17542649
- hmgcrb (3-hydroxy-3-methylglutaryl-CoA reductase b): acts upstream of or within, IMP PMID:27488927
- wnt4 (wingless-type MMTV integration site family, member 4): acts upstream of or within, IGI with ZFIN:ZDB-GENO-141212-7 PMID:23375584; IMP PMID:23375584
- bcl9 (BCL9 transcription coactivator): acts upstream of or within, IMP PMID:30366904
- polr1d (RNA polymerase I and III subunit D): acts upstream of or within, IMP PMID:27448281
- dlx4b (distal-less homeobox 4b): acts upstream of or within, IGI with ZFIN:ZDB-GENO-100809-9, ZFIN:ZDB-MRPHLNO-041109-1, ZFIN:ZDB-MRPHLNO-050209-12, ZFIN:ZDB-MRPHLNO-060822-7 PMID:20573696; IGI with ZFIN:ZDB-MRPHLNO-041109-1, ZFIN:ZDB-MRPHLNO-050209-12, ZFIN:ZDB-MRPHLNO-060822-7 PMID:20573696; IMP PMID:25954033
- nkx2-5 (NK2 homeobox 5): acts upstream of or within, IMP PMID:28109039
- meis1b (Meis homeobox 1 b): acts upstream of or within, IMP PMID:23559552
- plcb3 (phospholipase C, beta 3 (phosphatidylinositol-specific)): acts upstream of or within, IGI with ZFIN:ZDB-GENO-070209-215, ZFIN:ZDB-GENO-080226-1 PMID:17239364; IMP PMID:17239364
- cnbpa (CCHC-type zinc finger, nucleic acid binding protein a): acts upstream of or within, IMP PMID:25151948
- eif3ea (eukaryotic translation initiation factor 3, subunit E, a): acts upstream of or within, IMP
- lrp5 (low density lipoprotein receptor-related protein 5): acts upstream of or within, IMP PMID:26121341
- egr1 (early growth response 1): acts upstream of or within, IMP PMID:23209659
- hand2 (heart and neural crest derivatives expressed 2): acts upstream of or within, IMP PMID:12588851; IGI with ZFIN:ZDB-GENO-100809-9, ZFIN:ZDB-MRPHLNO-041109-1, ZFIN:ZDB-MRPHLNO-050209-12, ZFIN:ZDB-MRPHLNO-060822-7 PMID:20573696; IMP PMID:20573696
- shhb (sonic hedgehog signaling molecule b): acts upstream of or within, IGI with ZFIN:ZDB-MRPHLNO-041129-2, ZFIN:ZDB-MRPHLNO-050204-6 PMID:16481351
- kdm6a (lysine demethylase 6A): acts upstream of or within, IMP PMID:25972376
- tln1 (talin 1): acts upstream of or within, IMP PMID:29707441
- nbas (NBAS subunit of NRZ tethering complex): acts upstream of or within, IMP PMID:29929043
- tbx1 (T-box transcription factor 1): involved in, ISS
- ednrab (endothelin receptor type Ab): acts upstream of or within, IGI with ZFIN:ZDB-GENO-140411-5, ZFIN:ZDB-MRPHLNO-070829-1 PMID:23951404
- pak1 (p21 protein (Cdc42/Rac)-activated kinase 1): acts upstream of or within, IMP PMID:24556213
- htt (huntingtin): acts upstream of or within, IMP PMID:19451134
- kat6a (lysine acetyltransferase 6A): acts upstream of or within, IGI with ZFIN:ZDB-GENO-090624-3, ZFIN:ZDB-MRPHLNO-051221-6 PMID:15128673; IMP PMID:15128673
- pitx2 (paired-like homeodomain 2): acts upstream of or within, IMP PMID:22125274
- grhl3 (grainyhead like transcription factor 3): acts upstream of or within, IGI with edn1 PMID:24915580; IMP PMID:24915580
- fn1a (fibronectin 1a): acts upstream of or within, IGI with ZFIN:ZDB-GENO-130530-5, ZFIN:ZDB-MRPHLNO-070911-3 PMID:23951404; IGI with ZFIN:ZDB-GENO-131017-1 PMID:23951404; IGI with ZFIN:ZDB-GENO-140411-5, ZFIN:ZDB-MRPHLNO-050620-2 PMID:23951404; IGI with ZFIN:ZDB-GENO-140411-5, ZFIN:ZDB-MRPHLNO-070829-1 PMID:23951404
- hcfc1b (host cell factor C1b): acts upstream of or within, IMP PMID:25281006
- gnptab (N-acetylglucosamine-1-phosphate transferase subunits alpha and beta): acts upstream of or within, IMP PMID:23733939
- meis2a (Meis homeobox 2a): acts upstream of or within, IMP PMID:23559552
- hmgcs1 (3-hydroxy-3-methylglutaryl-CoA synthase 1 (soluble)): acts upstream of or within, IMP PMID:28686747; IMP PMID:33197123
- dlx3b (distal-less homeobox 3b): acts upstream of or within, IGI with ZFIN:ZDB-GENO-100809-9, ZFIN:ZDB-MRPHLNO-041109-1, ZFIN:ZDB-MRPHLNO-050209-12, ZFIN:ZDB-MRPHLNO-060822-7 PMID:20573696; IGI with ZFIN:ZDB-MRPHLNO-041109-1, ZFIN:ZDB-MRPHLNO-050209-12, ZFIN:ZDB-MRPHLNO-060822-7 PMID:20573696 | involved in, IEA
- msx1b (muscle segment homeobox 1b): acts upstream of or within, IGI with ZFIN:ZDB-MRPHLNO-100802-1 PMID:20622853
- wls (Wnt ligand secretion mediator): acts upstream of or within, IMP PMID:25934698
- phf8 (PHD finger protein 8): acts upstream of or within, IGI with msx1b, ZFIN:ZDB-MRPHLNO-100802-1 PMID:20622853; IMP PMID:20622853
- smo (smoothened, frizzled class receptor): acts upstream of or within, IMP PMID:16481351; IMP PMID:16580747
- dlx2b (distal-less homeobox 2b): involved in, IEA
- nkx3-2 (NK3 homeobox 2): acts upstream of or within, IMP PMID:12588851; IGI with ZFIN:ZDB-GENO-090624-3, ZFIN:ZDB-MRPHLNO-051221-6 PMID:15128673; IMP PMID:15128673
- runx3 (RUNX family transcription factor 3): acts upstream of or within, IMP PMID:23209659
- spns2 (SPNS lysolipid transporter 2, sphingosine-1-phosphate): acts upstream of or within, IGI with ZFIN:ZDB-GENO-131017-1 PMID:23951404
- mmachc (metabolism of cobalamin associated C): acts upstream of or within, IMP PMID:25281006
- pkn2a (protein kinase N2a): acts upstream of or within, IMP PMID:25533962
- smoc2 (SPARC related modular calcium binding 2): acts upstream of or within, IMP PMID:23559552
- polr1a (RNA polymerase I subunit A): acts upstream of or within, IMP PMID:25913037
- med14 (mediator complex subunit 14): acts upstream of or within, IMP PMID:26553192
- edaradd (EDAR associated via death domain): acts upstream of or within, IMP PMID:26134525
- pygo2 (pygopus homolog 2 (Drosophila)): acts upstream of or within, IGI with ZFIN:ZDB-GENO-200319-14 PMID:30366904
- ece1 (endothelin converting enzyme 1): acts upstream of or within, IMP PMID:28109039
- fsta (follistatin a): acts upstream of or within, IMP PMID:23209659
- prdm5 (PR domain containing 5): acts upstream of or within, IGI with ZFIN:ZDB-GENO-131209-1 PMID:23109401
- s1pr2 (sphingosine-1-phosphate receptor 2): acts upstream of or within, IGI with ZFIN:ZDB-GENO-130530-5, ZFIN:ZDB-MRPHLNO-070911-3 PMID:23951404; IGI with ZFIN:ZDB-GENO-140411-5, ZFIN:ZDB-MRPHLNO-050620-2 PMID:23951404
- dcaf7 (ddb1 and cul4 associated factor 7): acts upstream of or within, IMP PMID:27880803
- kmt2d (lysine methyltransferase 2D): acts upstream of or within, IMP PMID:25972376
